Factor: Bcl11b (B cell leukemia/lymphoma 11B)
Species: Mus musculus
Database: ChIP-Atlas target genes
Method: ChIP-seq peaks within 1 kb of the transcription start site, averaged over public experiments; at most 1,000 genes are listed

Genes ranked by mean peak score (1000):
9430038I01Rik Sspn Pcbp2 Slc39a13 Htra2 Dazap2 Kdm5c Rps29 Rwdd1 Ube2f Npat Atm Parp2 Xab2 Pet100 Dhx8 Hjurp A730008H23Rik Mmaa Stag1 Cdc34 Kpnb1 Snx11 Ifnar1 Tmed2
Gabpa Atp5pf Msh6 Rmnd1 Dcph1 Med17 Angel2 Vta1 Atg5 Slain2 Phf14 Actr3 Coxfa4 Ublcp1 Tomm40l Apoa2 Tmem129 Tacc3 Vcf1 Mtnap1 Rpf2 Myl6b Adrm1 Scaf8 Nr1h2
Zfp512 Rab33b Nbeal1 Dpp8 Rdm1 Hinfp Lonp2 Mlycd Zfp13 Med26 Cyrib Smc6 Gen1 Psma6 Aurkaip1 Rexo5 Eri2 Rad21 Ccnt1 Sde2 Amz2 Slc35a1 Ankrd39 Smim8 Ost4
Ipo8 Eif4b Zfp787 Med6 Mtres1 Lat Exosc4 Oma1 Rer1 Morn1 Tnfaip1 Ift20 Cenatac Cnot1 Atp1b3 Ubox5 Fastkd5 Fndc11 Mob4 BC004004 Timm13 Spg7 Adnp Cdkn2aip Rnf115
Polr3c Setx Rfwd3 Nub1 Mbd3 Caprin2 Birc6 Lims1 Azin1 Ergic2 Odad1 Wtap Myl12a Tfb2m Cnst Gorasp2 Morc3 Cox18 Mapk9 Pold3 Toe1 Mutyh Clasp1 Tut7 Rpl13
Mcl1 Tpm1 Ssbp1 Ccna2 Casc3 Tial1 Nlk Dph6 Tomt Lamtor1 Brpf1 Cops7a Clptm1l Trmt10c Pabpc4 Palb2 Dctn5 Tmem120b Sfr1 Strn Zfp568 Usp8 Tfcp2 Cox5b Arpc2
Gmfb Rab30 Ift46 Hspe1 Hspd1 Zfp335 Mtmr2 Dhx16 Ppp2r2d Mapk1ip1 Snrpe Ccdc107 Zbtb9 Ep400 Ubr4 Orc5 Nudt9 Sec31a Exd2 Spring1 Rnft2 Cox8a Ints3 Trappc8 Chd8
Tmem229b P4hb Golga5 Hint3 Tmem39a Bnip2 Ywhab Snrpc Pgls Cant1 Kctd6 Zfp398 Mief1 Baz1b Wdr25 Wars1 Tcp1 Mrpl18 Akap13 Oxnad1 Dph3 Tbpl1 Ccdc126 Cep120 Ufm1
Rnf169 Krcc1 Elk4 Tufm Med4 Gadd45a Chmp7 Cstf2 Esco1 Rpia Brd7 Sorbs1 Pdss2 Tomm20 AW549877 Fkbp1a Sdhb Ints10 Sec24b Rb1cc1 Ankrd24 Sirt6 Trim24 Tram2 Cyren
Commd1 Ttc13 Arv1 Ppp4r3b Nup50 Cherp Atp5f1e Arih1 Wdr5 Mfsd8 Ccdc97 Tha1 Fitm2 Xrcc4 Tmem167 Mettl3 Phf7 Bap1 Otud4 Ppib Map4 2810021J22Rik Cacybp Ccnt2 Dhrs11
Asf1a Clcn4 Rasa1 Tomm22 Clptm1 Hnrnpf Nme1 Usp32 Kctd5 Nceh1 Scrib Ap4e1 Tes Atp5mc2 Tsfm Zfp12 Camsap2 Sema4d Thumpd3 Rpl37 Chmp6 Seh1l Ddost Spsb3 Nubp2
Abhd17b 1110059E24Rik Exoc5 Ap5m1 Upf1 Serinc5 Lmbr1l Edem1 Asmt Snx17 Eif2b4 Hmgcs1 Eapp Emc7 Uvssa Ralgapb Xpo6 AI467606 Immt Trmt112 Prdx5 Washc4 Adgre5 Asb1 Aph1a
Ppan Pole3 4933430I17Rik Cap1 Nek4 Neurl4 2810408A11Rik Cox5a Khdc4 Fbxl4 Timcc Ints15 Rnf170 Hook3 Osbp Letm1 Zfp142 Bcs1l Tmem161b Peds1 Rwdd3 Dcaf10 Dhx34 Pbrm1 Lig4
Hemgn Osbpl2 Rasal3 Creld2 Alg12 Trmt2a Ranbp1 Usp4 Rnf139 Ndufv1 Itk Mtrex Dhx29 Ltn1 Wdhd1 Socs4 Rabgap1 Polm Pnpla7 Mrpl41 Tdg Tsnax Ubp1 Safb2 Safb
Crebl2 Arnt Herpud2 Zgpat Arfrp1 Pex3 Adat2 Smarcd1 Traf3ip3 Opa1 Pik3ca Med7 Trp53rkb Srp68 Yipf2 Timm29 Rhot1 Tpt1 Ythdf2 Ippk A130010J15Rik Adam10 Pcmtd1 Cep135 Vps26c
Mvb12a Dgkz Rpl27 Zfp654 Cggbp1 Gtpbp4 Rnf14 Cltc Cdk7 Sacm1l Tmem41b Riok1 Cage1 BC003965 Acad12 Bacc1 Rrp8 Ilk Mrps26 Hibch Wdr75 Eif3f Ccni 2010109A12Rik Tpgs2
AW554918 Mettl23 Mtfr1 Kmt2b Clcn3 Tmem123 Cox7a2 Ap1s2 Mrpl30 Mitd1 Inpp5e Get4 Zbtb26 Polg Atp2c1 Pramel12 Vamp3 Slc35b1 Ssna1 Anapc2 Chordc1 A430005L14Rik Zfp870 Mphosph10 Mcee
Tnks2 Abhd18 Rsph3a Dync1i2 Snrpb Ubr1 Dcakd Rnf214 Pcsk7 Ncbp2 Ncbp2as2 Snrnp200 1810024B03Rik Tmem143 Syngr4 Nuf2 Ypel3 Taf2 Eif1ad Banf1 Dad1 Abhd4 Grcc10 Msl2 Isy1
Get1 Xtbd1 Rab4b Usp34 Bcl7b Mon2 Iqgap2 Fbxo22 Gar1 Tmem222 Znfx1 Sptlc2 Edrf1 Rapgef6 Mad2l1 Limk2 Dync1li2 Tnrc6a Ythdf3 Ttc14 Atp6v1e1 Rabgef1 Cluh Synj2bp S2bpcox16
Srp19 Trnau1ap Adss Lrrc59 Dnajc11 Pdcd2 Atad3a Lbr Zfp113 Cenpu Ppp1r15b Ppp1r11 Surf6 Pomp Psmd3 Miso1 Trappc2b Ybey Mcm3ap Sltm Tbck Aimp1 Nudcd3 Shprh Art2b
Txnl4b Dhx38 Adprs Vps29 Rad9b Pigm Taco1 Prkab1 Psmd8 Cd101 Mxd4 Tnpo1 Cmtm6 Atp5mc1 Isca1 Cep85 Ndc1 Synj1 Cyld Inpp5k Dffb Cep104 Tada3 Arpc4 Birc2
Zbed4 Runx3 Ppp1r12a Cep63 Anapc13 Fbxw11 Yipf6 Eprs1 Nudt15 Gclm Cd160 Med13 Faf1 Ncbp3 Hspa14 Cdnf Slc25a51 Hmgxb3 Fbf1 Ptpn2 Mesd Strn3 Ap4s1 Notch2 Rnaseh2b
Utp3 Trmt5 Slc38a6 Stat3 Slc25a32 Dcaf13 Acap1 Resf1 Ptgr2 Skil Zfp7 Kri1 Siva1 Abhd8 Fam3c Eif2s1 Atp6v1d Gpatch2l Exoc3 Tesk1 Cdc5l Thrap3 Spast Atg16l1 Faf2
Tsga10 Zfp319 Usb1 Sec61a1 Ccdc62 Ipo7 Hadhb Hadha 1700066M21Rik Armc8 Epg5 Lsm5 Brap Acad10 Ubxn1 Cnih1 Rffl Zfp119a Prmt7 Entpd7 Pkm Rps3a1 Bod1l Gspt1 Top3b
Dcp1a Zbtb44 Mospd3 Kansl1l Ddx59 Klhl25 Wbp2 Dynlt1b Zfp668 Nsfl1c Derl1 Mis18bp1 Oxsm Ykt6 Map2k7 Mtf2 Gatb Rab5if Gnb2 Rsad1 Crem Aaas Zfp959 Usp37 Cnot9
Sbk1 Pdia3 Catsper2 Tex2 Secisbp2l Tcf3 Dock10 Gtf3c2 Nedd9 Tnpo3 Shld2 Glud1 Agk Card6 Med18 Mtmr4 Ddx41 Abtb1 H2ac18 Frg1 Erich1 Ube2z Trp53rka Scarb2 Nfat5
Fubp3 Zfp148 Mex3b Adprh Phactr4 Rps27l Pigx Cep19 Thoc1 Mef2a Pias2 Rnf40 Rcc1 Cfap119 Zmynd12 Ppcs G2e3 Limk1 Ddx46 Fchsd2 Ulk3 Gpn3 Fam216a Setd5 Hilpda
Vdac3 Mgat1 H3c14 Otud6b Tceanc Qtgal Rbm12b2 Tmed7 Eif1a Rnf216 Utp14b Acsl3 Mtfr1l Tssk6 Ndufa13 Gss Sft2d3 Spen Ptpn22 Sypl1 Hspa4 Cpsf1 Stk38 Rpl29 Septin7
H3c15 Mrpl39 Selenok Map3k2 Zfp41 H1f4 Zfp619 Rps14 Nabp2 Pradc1 Cct7 Phf1 Creb1 Rab18 Ndufs7 Tmf1 Cd276 Ncstn Copa Zw10 Mettl4 Pygo2 Nubp1 Prkag2 Zkscan8
Rnpc3 Nkiras2 Rdh14 Lrrc51 Socs5 Tex14 Grap2 Tmub2 Mrpl44 Ap1m1 Ints8 Ocel1 Atxn2l Thg1l Rfesd Pigs Mterf1a Serp1 Eif2a Rbm12b1 Ankrd37 Dhodh Taf3 Klhl42 Rnf7
Pdk1 Slc25a23 Kif20b Pms1 Ormdl1 Adipor1 Ddx50 Pcnp Fam53a Rpl3 Arf4 Zfp687 Abcd4 Shc1 Cks1b B3galnt2 Pdlim5 Haus1 Atp5f1a Arl8b Prdm4 Ciz1 Cenpw Mtch1 Setd4
Gm4925 Arl1 Psmc4 Rpl27a Ddx42 Ccdc47 Zfp623 Ppip5k2 Gin1 Naxd Pcca Atp5mf Rbm6 Nup133 Zpr1 Styxl1 Mdh2 Wdr43 Ythdc1 Jrk Zpbp Zfp438 Trappc10 Uspl1 Proser1
Nhlrc3 Tmbim4 Hmgn1 Zfp715 Tbxa2r Copz1 Glrx5 Polr3g Mblac2 Gatad1 Ndufb5 Mrpl47 Asxl2 Atg2a Atp6v0d1 Gmcl1 Dido1 Tespa1 Timmdc1 Pim3 Nip7 Cog8 Yju2 Fem1b Slc33a1
Zfand6 Higd1a Otud7b Psmd7 Rps15 Pstpip1 Nopchap1 Zfp740 Amn1 Add3 Sirt2 Nfkbib Carmil2 Smc2 Ube2n Zfp341 Kdelr2 Prkd2 H2ac19 Oasl1 Mrps16 Hlcs Vdac1 Ndufa9 Zfp1
Septin2 Hdlbp Zdhhc7 Rchy1 Ggps1 Arid4b Lrrc8a Mtmr12 Uggt1 Tmem203 Ndor1 Poldip3 Cacfd1 Insig2 Slc22a8 Pdik1l Sys1 Hspa4l Chchd2 Zfp511 Tubgcp2 Abcc10 Ndufb7 Dgat1 Cdc50a
Smarcad1 Pole4 Phax Aldh7a1 Reps1 Lrrc47 Ube3a Mmadhc Wdr45b Ubl7 Elf2 Pan3 Prpf4b Xpnpep3 St13 Rxylt1 Rsbn1 2300009A05Rik Mageb3 Ctdspl2 Lss Gtf2a2 Ski Klhl21 Slc38a12
Nat9 Mdm4 Polr2b Noa1 Cstf2t Nucb1 G3bp2 Polr3a Sympk Foxa3 Cep83 Pex2 Kiz Gale Haus6 Bmp2k Cables2 Cox14 Fam227a Atp5mc3 Eif4h Cnot11 Ptp4a2 Thap12 Oard1
Nfya Ncapd2 Mrpl51 E130308A19Rik Eif4a1 Snrpd1 Rab8a Zfyve16 Sertad2 Ralgps1 Ulk4 Supt7l Slc4a1ap Tox4 Rab2b Fra10ac1 Zfp62 Drc8 Ttc41 Hsp90b1 Ccdc166 Mterf1b Atox1 Ndufab1 Dynlt1f
Dynlt1c Snrnp70 Naa40 Ap1ar Gtf2a1 Ddx20 Tatdn2 Cln5 Atg4d Sufu Prepl Camkmt Usp20 BC005624 Mbd1 Phb2 Emg1 Cdk11b Dvl3 Actl6a Stt3a Zfp90 Fam13b Usp36 Washc1
Mcm9 Gbp4 Dlat Ngly1 Selenoo Cipc Akap10 Tusc2 Psph Cct6a Ddhd1 Arid5a Lysmd3 Pigo Rnf123 Zfp143 Orai1 Kbtbd7 Def8 Saysd1 Sp4 Mthfd1l Ap5s1 Polr2j Zfp646
